Kinase: CDC7 (cell division cycle 7)
Organism: Homo sapiens
Source: PTMsigDB
Category: kinase substrate sites curated by PhosphoSitePlus

Substrates and sites (12):
- NUCLEOLIN (nucleolin multifunctional protein): T121; T76
- DBF4 (DBF4-CDC7 kinase regulatory subunit): S312; T281; T273
- CDC7 (cell division cycle 7): S216; S277; S296; S318; S239; S285; S297
- DTD1 (D-aminoacyl-tRNA deacylase 1): S194; S196; T187; S181; S197; S179; S204; S205; S182
- MFAP1 (microfibril associated protein 1): S116
- NPM1 (nucleophosmin 1): T199; S137
- MCM2 (minichromosome maintenance complex component 2): S41; S40; S220; S31; S7; S5; S4; S108; S53; S139; S27
- AURKB (aurora kinase B): T236
- CLSPN (claspin): S1129; S260; S110; S1147; S721; S67; S704; S265; S744
- RAD18 (RAD18 E3 ubiquitin protein ligase): S434
- TOP2A (DNA topoisomerase II alpha): S1525; S1213
- PSIP1 (PC4 and SRSF1 interacting protein 1): S206
